Gene list: protein targeting (GO:0006605)
Species: Drosophila melanogaster
Database: FlyEnrichr library GO Biological Process 2018
Set type: genes annotated to a Gene Ontology biological process

Genes (71):
- Vti1a (Vesicle transport through interaction with t-SNAREs 1a)
- Patsas (patsas)
- Hsp60B (Heat shock protein 60B)
- Vps13B (Vacuolar protein sorting 13B)
- CG10344 (uncharacterized protein)
- Tim17b1 (Tim17b1)
- CG1407 (uncharacterized protein)
- Srp14 (Signal recognition particle 14)
- Hsp60C (Heat shock protein 60C)
- Spase22-23 (Spase 22/23-subunit)
- Nup54 (Nucleoporin 54kD)
- CG9393 (uncharacterized protein)
- Roe1 (Roe1)
- Hsp60A (Heat shock protein 60A)
- Sec8 (Secretory 8)
- CG4676 (uncharacterized protein)
- CG17198 (uncharacterized protein)
- CG4956 (uncharacterized protein)
- tomboy40 (tomboy40)
- lt (light)
- Tim17a2 (Tim17a2)
- CG17197 (uncharacterized protein)
- cora (coracle)
- CG18810 (uncharacterized protein)
- tomboy20 (tomboy20)
- Tim17b2 (Translocase inner membrane 17)
- Gtp-bp
- app (approximated)
- Tom40 (Translocase of outer membrane 40)
- Atg4a (Autophagy-related 4a)
- CG8314 (uncharacterized protein)
- Tim9b (Translocase of inner membrane 9b)
- Tim17b (Translocase of the inner mitochondrial membrane 17b)
- Tom70 (Translocase of outer membrane 70)
- CG5447 (uncharacterized protein)
- Tim17a1 (Tim17a1)
- milt (milton)
- Tim9a (Tim9a)
- Tim8 (Tim8)
- CG11779 (uncharacterized protein)
- Spase25 (Spase 25-subunit)
- GABPI (beta4GalNAcTB pilot)
- Vps13 (Vacuolar protein sorting 13)
- CG4483 (uncharacterized protein)
- Spag1 (Spag1 axonemal dynein assembly factor)
- CG13029 (uncharacterized protein)
- Pmm2 (Phosphomannomutase type 2)
- Vti1b (Vesicle transport through interaction with t-SNAREs 1b)
- CG5196 (uncharacterized protein)
- CG17075 (uncharacterized protein)
- Tom20 (Translocase of outer membrane 20)
- Vps15 (Vacuolar protein sorting 15)
- Membrin (membrin)
- CG8004 (uncharacterized protein)
- Spase12 (Spase 12-subunit)
- CG31229 (uncharacterized protein)
- g (garnet)
- CG1724 (uncharacterized protein)
- CG5662 (uncharacterized protein)
- Pex6 (Peroxin 6)
- CG17196 (uncharacterized protein)
- Tim13 (Tim13)
- Dnz1 (DNZDHHC/NEW1 zinc finger protein 11)
- Ttc1 (Tetratricopeptide repeat domain 1)
- Hsp60D (Heat shock protein 60D)
- boca (boca)
- Tom7 (Translocase of outer membrane 7)
- Pex14 (Peroxin 14)
- CG17287 (uncharacterized protein)
- Gdap1 (Gdap1)
- CG17195 (uncharacterized protein)
